autoimmune disease, susceptibility to, 6
Homo sapiens, GenCC gene-disease validity submissions

Identifier: MONDO:0013303

Genes (1):
- SIAE (sialic acid acetylesterase): limited (unknown, Labcorp Genetics (formerly Invitae)) PMID:20555325 PMID:22200769; limited (unknown, Laboratory for Molecular Medicine)
